Organism: Homo sapiens
Source: Probes & Drugs

Targets (5):
- CRHBP (corticotropin releasing hormone binding protein): biochemical pActivity 5.02
- CRHR2 (corticotropin releasing hormone receptor 2): biochemical pActivity 5.02
- KMT2A (lysine methyltransferase 2A): biochemical pActivity 4.6
- MEN1 (menin 1): biochemical pActivity 4.6
- TGR: biochemical pActivity 4.25

Compound: α-Solanine
